GABBR2 (Homo sapiens): relations recorded in MSigDB transcription factor motif sets

GABBR2 has its expression controlled by ESRRA; GFI1; GTF3A; NF1; NHLH1; PAX4.